male pronucleus
Drosophila melanogaster, FlyBase phenotype annotations (phenotypic class, or the anatomical structure affected)

The haploid nucleus of the sperm cell following fertilization.

Identifier: FBbt:00000049
Parent terms: is a pronucleus

Genes whose perturbation gives this phenotype (19):
- alphaTub67C (alpha-Tubulin at 67C): αTub67C<Tom-16d> PMID:2499514; αTub67C<Tom-3a> PMID:2499514; αTub67C<Tom-4091> PMID:2499514
- dhd (deadhead): dhd<J5> (maternal effect) PMID:27876811
- Fs(2)Ket (Female sterile (2) Ketel): Fs(2)Ket<3> (maternal effect) PMID:11102383; Fs(2)Ket<4> (maternal effect) PMID:11102383; Fs(2)Ket<2> (maternal effect) PMID:11102383; 1 more
- Fs(3)Far (Farkas): Fs(3)Far<1> (maternal effect) PMID:2499514
- Fs(3)Ger (Female sterile (3) Gerec): Fs(3)Ger<1> PMID:2499514
- Fs(3)Hod (Female sterile (3) Hodos): Fs(3)Hod<1> (maternal effect) PMID:2499514
- Fs(3)Hub (Female sterile (3) Huba): Fs(3)Hub<2> (maternal effect) PMID:2499514; Fs(3)Hub<1> (maternal effect) PMID:2499514
- Fs(3)Zom (Female sterile (3) Zombor): Fs(3)Zom<1> (maternal effect) PMID:2499514
- Hira (hira): Hira<HR1> (maternal effect) PMID:17967064; Hira<185b> (maternal effect) PMID:17967064; Hira<185b> (maternal effect) PMID:10837127; 3 more
- Iswi (Imitation SWI): Iswi<1> PMID:26549447
- lds (lodestar): lds<Hor-D> (maternal effect) PMID:2499514
- mfr (misfire): mfr<2>; mfr<1>
- pal (paternal loss inducer): pal<1> (paternal effect) PMID:37943933
- plu (plutonium): plu<1> PMID:8313891
- polo (polo): polo<1> PMID:10954431
- snky (sneaky): snky<1> PMID:9133429; snky<1> PMID:9630751; snky<1> (paternal effect) PMID:27876811
- sra (sarah): sra<687> PMID:16860744
- trr (trithorax-related): trr<1> (germline clone, maternal effect) PMID:30037897; trr<3> (germline clone, maternal effect) PMID:30037897
- wst (wasted): wst<kn108> PMID:21670549
